Organism: Homo sapiens
Source: Rat Genome Database disease ontology annotations
Evidence codes: IAGP association of genotype and phenotype

Genes annotated directly (1):
- VPS16 (VPS16 core subunit of CORVET and HOPS complexes): IAGP from ClinVar; IAGP from OMIM; IAGP from ClinVar PMID:16199547; 1 more

Disease: dystonia 30
A dystonia characterized by the onset of symptoms in the first decades of life, with oromandibular, cervical, bulbar, or upper limb dystonia, and usually show slow progression to generalized dystonia. Some patients may lose ambulation and have neurocognitive impairment, including mild intellectual disability or psychiatric manifestations with has material basis in heterozygous mutation in the VPS16 gene on chromosome 20p13.
Identifier: DOID:0060937
Synonyms: DYT30; VPS16-associated disorder; VPS16-related condition
Parent terms: is a autosomal dominant disease; is a dystonia
